LCORL (ligand dependent nuclear receptor corepressor like)
Homo sapiens, ChEA3 tissue library, prostate

Content: genes co-expressed with the factor in samples of this tissue

Co-expressed genes (300):
PGGT1B, SPOPL, DNAJB14, TMEM161B, TMEM170B, POLK, CREB1, HYCC2, ALG10B, CDC40, RO60, ZNF721, CEP97, TMF1, DENND6A, REST, PUS7L, APPL1, ACVR2A, PEX1, ZNF718, RBAK, ZNF322, ZNF254, NFXL1,
METTL14, DPY19L4, ZNF518A, ZNF197, FBXL13, MMAA, BRWD1, USP45, ERCC6L2, ETNK1, ZNF654, TAOK1, C3orf38, MOB1B, SNX13, N4BP2, ARL5A, SLC30A9, ZNF148, MIER3, PTEN, ZBTB11, ZBTB41, KCNJ13, ZNF141,
ZNF678, FBXL4, MFSD8, GXYLT1, PTAR1, LMBR1, CHM, ZFYVE16, RP11-815J4.6, METTL15, PPP1R9A, CASP8AP2, NSUN3, SNRK, RBM12B, FAR2, CCSAP, SMIM8, ZDBF2, CHIC1, DNAH14, ZNF529, PAWR, SMARCAD1, HAPSTR1,
PDS5A, WRN, CUL5, CTDSPL2, UBA5, PANK3, ZDHHC17, ZGRF1, SENP7, CXXC4, PAXBP1, ZDHHC21, ZSCAN23, SUGT1, RIF1, KIAA1143, ALG10, RGS17, TMEM106B, GNPDA2, RLIM, BMP2K, ZNF717, ROCK1, ZNF681,
GNRHR, CIBAR1, RAB27B, AKAP9, JMY, SLC25A40, RAB11FIP2, KLHL8, CENPC, ZDHHC2, RAB33B, SPCS3, ZNF845, ZNF808, PPP4R3B, ZNF569, ZNF451, VPS54, CSNK1A1, ZNF43, USP37, CEP57L1, RP11-255H23.2, ERCC8, PTPN4,
SHQ1, ZNF727, ANKRD20A5P, ZBTB44, MTHFD2L, SUGT1P3, UBXN7, ATG12, ZFP62, COX20, LARP1B, ZBTB10, BLTP3B, AP000769.1, LMLN, GSTCD, ZNF525, RAB21, ZNF253, KRR1, AC002429.5, AGGF1, RP11-33B1.1, HNRNPU, SMAD5,
SCAF11, MIB1, ARK2N, SPAST, ZNF181, VCPIP1, ZNF573, DCP1A, ACVR2B, NUFIP2, RALGPS2, CGGBP1, LMBRD2, GABPA, ZNF28, ZNF510, LIN7C, FRYL, LRRC37BP1, MTX3, KRABD5, MARCHF1, SLC2A13, DCUN1D1, MKLN1,
PLGLB1, RIC1, VDAC1P8, CCDC186, THAP9, LRRC37B, STXBP4, TTC5, RP1-152L7.5, ZNF813, SLX4IP, MATR3, C2CD5, DMXL2, NT5DC1, WASHC4, STX17, ZNF780B, USF3, DIAPH2, NKAPP1, ZC3H6, CAPN7, RBM27, EEA1,
EHBP1, KIF27, ZNF267, LNPK, ZBTB35, AP5M1, WDR17, GCFC2, MTERF1, ELMOD2, DCAF17, MRPL42, STRN, INO80D, ZNF227, CEP192, ZNF107, PREPL, MAP3K2, SLC35A5, RP3-472M2.2, SLC30A5, ZNF638, MCTP1, SUZ12P1,
ZNF790, PALS2, OGFRL1, ZHX1, ATP11B, AEBP2, RP11-848G14.2, FRG1HP, POLR1HASP, ATAD2B, FCHO2, SLC35F5, DCAF16, PIK3CA, PPIL4, RP11-755J8.1, ZNF551, OSGEPL1, ZNF449, SBNO1, MAP3K1, PCM1, ASXL2, ZNF799, STIM2,
GUF1, ZBTB37, ZNF484, LNPEP, C21orf91, VPS41, DNAJC13, GTF3C3, GPATCH2L, CEP162, ZNF708, TMEM260, PHIP, USP34, NBN, WDFY1, GOLM2, RP5-1021I20.4, DENND4C, ERBIN, FNIP1, ATF2, RAB28, SGMS2, NHLRC2,
ETAA1, DZIP3, BMS1P2, LATS1, AP1AR, CRYBG3, ZNF736, LRRC37A16P, USP3, FZD3, C9orf72, ZNF441, BMS1P1, ZNF701, SLAIN2, NEK7, CCDC14, GUCY1A2, RPE, RICTOR, EXOC6, ZNF507, CCDC91, SMCHD1, RABEP1
